Organism: Homo sapiens
Source: ChEA3 tissue library, fibroblast
Content: genes co-expressed with the factor in samples of this tissue

Co-expressed genes (300):
MS4A10 CTRC NELFA PPATP1 RP11-341N2.5 RPL31P12 ZNF791 PRDM7 RP11-90H3.1 PCSK2 INSL4 SMIM31 ELMOD1 NUDT17 MCM8 RPL34P31 FBXO16 SYCE1L RP11-1016B18.1 SLC15A1 FLT3LG CTD-2651B20.5 TLCD2 CCR4 XDH
CHST12 ATF7IP2 RNF212 AC026248.1 BBIP1 SIM2 C10orf67 CES4A ARID4A RPL10P5 FAM229A IREB2 DOCK8 XKR4 AF111168.1 PCDHA5 ZNF114 SFI1 SLC25A48 TNFRSF1B C6orf132 MTHFD2P1 CTD-2062F14.2 SIX3 MSX1
LMO3 DPP6 RHD GPR35 RAD52 SLC26A4 DOK2 AMER3 ALG14 ANAPC16 GPLD1 FNBP1P1 PPIL6 CDKL1 ZNF66 LGI1 CFAP157 CD3G RP11-503N18.5 NPFFR1 RPS3AP46 MPZL3 ZNF688 EMX2 MEIOC
PCDHB1 CELF5 MOGAT3 MAP1LC3C AC083899.1 PEAK3 HNF1B GCM1 SLC29A4 KB-1980E6.2 IGHVII-28-2 NIFKP4 CELF4 ZNF578 ASGR1 POU2F3 CYP4F8 RND1 STK31 OPRK1 TRIM72 ZSWIM1 MOBP FOXB1 ABCD4
GRIN3B LYPD4 RIPPLY3 C16orf54 ITGAX CICP27 SKIDA1 NAALADL2 SEC14L6 AFMID FAM27D1 MYH7B HIF3A MIR9-1HG LIPH FGF12 FBXL17 SULT1A1 MDGA2 FFAR2 SCUBE1 GDPGP1 FAM110D TNIP3 RP1-34L19.1
ZDHHC4 HTATSF1P1 TBR1 EFR3B NOVA1 PCDHGB6 ABC7-42418200C9.1 GABBR2 DCP1A BCL10 MXD4 ATP8A2 DAW1 SERAC1 ZNF397 RP11-350G24.2 CACNA1E EMCN CNR2 DLX6 ZNF90 UBTFL9 MS4A2 SCRG1 AC002429.5
PGBD4 SYT12 CDHR4 TCEANC ELAVL3 RFX4 CCDC170 HINT3 AC008686.1 PPIAL4G CCNDBP1 FAR2P1 ILDR1 FBXO25 LEKR1 LRRC4C RP5-928E24.4 RP11-497H16.7 ZNF285 ZNF333 H2BC26 TIPE1 ACSF3 RP11-628J14.1 SLC16A10
USF1 ZNF320 CORIN SUZ12P1 RND2 PCDH17 PPIE PLA2G4D LRRC37A AC074141.3 CNKSR2 BNIPL ZNF268 RPS6KA6 ZNF414 RP11-111M22.2 RSRC1 STARD9 SHISA9 TTPA TRIM41 FBXO48 HMGN1P14 ZNF280B ADRB1
TIMM50 TRMT9B MAS1 PRPF4 LILRA5 CACNA1D MARVELD3 DNAJB5P1 METTL16 KCNMB1 FAM184B CAMK2B OR8B5P RP5-994D16.11 EYA1 SLITRK4 PTGIR FAM124A U2AF1L4 BTBD7P1 ZNF652 RYR3 CACNA1A SRGAP2B ERBB3
EMP2 DNASE1 ANO5 BCDIN3D RP11-451G4.2 SLC2A5 FMR1 MIA2 ZNF891 SCLY FAM76A FUT2 USP27X BPNT1 KHDRBS2 RHOF LLNLF-187D8.1 GAN CRB1 KCNJ15 CCNC TNFRSF25 SIPA1L2 ANKRD13D GPATCH2
PAX6 ADAMTS18 STRIP2 AC091493.1 CD226 RBM22P2 MON1B RAB12 PTAFR TTC39C PPM1N SP110 IL5RA RBFOX3 PDE11A RGS10 UBTFL11 ELAPOR1 RFFL SENP2 LTB4R ENY2 RSKR SPATA4 SAMD12
VAMP2 FGF8 DCUN1D3 SCYL3 ICA1L PSD4 HAUS5 TMEM41A ANKS4B ZNF284 ZBTB25 AC004386.4 KXD1 ADNP KLHL30 RP11-93O17.2 RP11-157L3.11 MIX23 RP11-44M6.3 PER2 ADPRHL1 GRIA4 GPR157 NFIA HNRNPA1P54

Transcription factor: TFAP4 (transcription factor AP-4)
